# actin polymerization or depolymerization

Organism: Gallus gallus
Source: Gene Ontology annotations
Aspect: biological process
Evidence codes: IBA biological aspect of ancestor; IEA electronic annotation

Assembly or disassembly of actin filaments by the addition or removal of actin monomers from a filament.

Genes annotated directly (3):
- GHSR (growth hormone secretagogue receptor): involved in, IEA
- EVL (Enah/Vasp-like): involved in, IEA
- GHRL (ghrelin/obestatin prepropeptide): involved in, IEA

Genes annotated directly: involved in, IBA (10):
- CAPG (capping actin protein, gelsolin like)
- ENAH (ENAH actin regulator)
- FLII (FLII, actin remodeling protein)
- GSN (gelsolin)
- SCIN (scinderin)
- SVIL (supervillin)
- VASP (vasodilator-stimulated phosphoprotein)
- VIL1 (villin 1)
- VILL (villin like)
- WIPF3 (WAS/WASL interacting protein family member 3)

Further genes annotated to more specific terms (20):
ARPC2, ARPC4, CATIP, CCDC53, CFL2, COBL, CORO7, DIAPH2, DIAPH3, DSTN, FAM107A, FHDC1, LMOD2, MICAL2, MICAL3, MICALL2, TTC17, TWF2, WASHC5, WDR1

Identifier: GO:0008154
Parent terms: is a actin filament organization
Child terms with annotated genes: actin filament polymerization (16); actin filament depolymerization (8)
